# resistance to chemicals: absent (4-nitroquinoline N-oxide)

Organism: Saccharomyces cerevisiae S288C
Source: Saccharomyces Genome Database phenotype annotations

Genes whose perturbation gives this phenotype (3):
- CDC5 (polo kinase CDC5): null, classical genetics, Cells grown at permissive temperature, 25C PMID:32099015
- RAD5 (DNA helicase RAD5): null, classical genetics PMID:28596989
- SMC5 (DNA repair ATPase SMC5): unspecified, classical genetics PMID:32099015

Parent terms: is a resistance to chemicals: absent
